# GO0030675 rac gtpase activator activity

Organism: Mus musculus
Source: miEAA, miRWalk GO mature

microRNAs (12):
- mmu-miR-19b-3p
- mmu-miR-34b-5p
- mmu-miR-301b-3p
- mmu-miR-758-3p
- mmu-miR-223-3p
- mmu-miR-425-5p
- mmu-let-7b-5p
- mmu-miR-24-3p
- mmu-miR-26a-5p
- mmu-miR-9-5p
- mmu-miR-297a-5p
- mmu-miR-181a-5p
